Structure: Pad9 neuroblast
Species: Drosophila melanogaster
Database: Alliance of Genome Resources curated wild-type expression
Description: Neuroblast 9 of the dorsal anterior protocerebrum.
Identifier: FBbt:00005850
Parent terms: is a dorsal anterior protocerebral neuroblast

Genes expressed here (1):
- tll (tailless): (embryonic stage 11, in situ reporter) PMID:12835380
